Organism: Sus scrofa
Source: Gene Ontology annotations
Aspect: cellular component
Evidence codes: IBA biological aspect of ancestor; IEA electronic annotation

Genes annotated directly (3):
- IRF9 (interferon regulatory factor 9): part of, IEA
- STAT2 (signal transducer and activator of transcription 2): part of, IBA; IEA
- STAT1 (signal transducer and activator of transcription 1): part of, IBA

GO term: ISGF3 complex
A transcription factor complex that consists of a Stat1-Stat2 heterodimer and the IRF9 protein.
Identifier: GO:0070721
Synonyms: interferon-stimulated gene factor 3 transcription complex
Parent terms: is a RNA polymerase II transcription regulator complex
